Sel1l3
Mus musculus, miEAA, miRTarBase mature

microRNAs (2):
- mmu-miR-301b-3p
- mmu-miR-15a-5p
